cardiac muscle tissue morphogenesis
Canis lupus familiaris, Gene Ontology annotations

The process in which the anatomical structures of cardiac muscle tissue are generated and organized.

Identifier: GO:0055008
Synonyms: heart muscle morphogenesis
Parent terms: is a muscle tissue morphogenesis; part of heart morphogenesis; part of cardiac muscle tissue development
Child terms with annotated genes: cardiac muscle tissue growth involved in heart morphogenesis (1); atrial cardiac muscle tissue morphogenesis (4); ventricular cardiac muscle tissue morphogenesis (25)
Aspect: biological process
Evidence codes: IBA biological aspect of ancestor; IEA electronic annotation

Genes annotated directly (1):
- MYLK2 (myosin light chain kinase 2): involved in, IBA; IEA

Genes annotated directly: involved in, IEA (7):
TBX20, ZFPM1, ANKRD1, ZFPM2, TTN, NOTCH1, TCAP

Further genes annotated to more specific terms (24):
MYL3, TNNT2, TGFB2, SMAD4, TNNC1, MYL2, ISL1, BMP10, POU4F1, FOXH1, HAND1, MED1, TGFB1, EDNRA, NOG, PROX1, DSP, S1PR1, PKP2, DLL4, ENG, MYBPC3, SMAD7, BMPR1A
